microRNA: hsa-miR-155-5p
Species: Homo sapiens
Database: ENCORI (starBase), predicted sites supported by Argonaute CLIP-seq

Targets (1308):
AATF ABAT ABCA1 ABHD2 ABI2 AC008695.1 AC012254.2 AC013489.1 AC068547.1 AC093323.1 AC124312.1 AC132217.2 ACAP2 ACBD3 ACER3 ACTR10 ACTR2 ACVR2A ACVR2B ACYP1 ADA2 ADAM10 ADAMTS1 ADAMTS4 ADAMTS5
ADAR ADCYAP1R1 ADNP2 AFF4 AHRR AICDA AIMP1 AK3 AKAP10 AKAP9 AKT3 AL121758.1 AL445524.2 AL445685.3 AL592490.1 ALCAM ALDH1A1 ALDH9A1 ALG10 AMD1 AMPH ANKFY1 ANKRD10 ANKRD12 ANTXR1
ANTXR2 ANXA2 AP001931.2 AP1AR AP1B1 AP1G1 AP3S1 APBB2 APC2 APH1A APOL6 ARCN1 ARF3 ARFGEF3 ARFIP1 ARG1 ARHGAP18 ARHGAP5 ARHGEF6 ARID2 ARID4A ARID5B ARL10 ARL15 ARL2BP
ARL5A ARL5B ARL6IP5 ARL8B ARPC3 ARPP19 ARRB2 ASAP2 ASPH ATG5 ATL2 ATP11B ATP2B1 ATP6V1A ATP6V1B2 ATP6V1C1 ATP6V1D ATP6V1G1 ATRN ATXN10 ATXN1L AXIN2 AXL B4GALT1 BAALC
BACE1 BACH1 BAG5 BCAT1 BCL10 BCL11A BCL2 BCL2L2 BCL6 BCL6B BCLAF1 BDKRB2 BDNF BICD2 BIRC3 BIRC6 BLOC1S6 BMAL1 BMP2K BNIP2 BNIP3 BORCS7 BRD1 BRWD1 BRWD3
BSDC1 BTBD1 BTLA BUB3 BZW1 C11orf87 C19orf12 C1S C5orf24 C6orf89 C9orf78 CAB39 CACFD1 CACNB4 CACUL1 CALU CAMK4 CAP2 CAPN7 CARD11 CBFB CBL CBR4 CCDC126 CCDC170
CCDC47 CCDC82 CCN1 CCND1 CCND2 CCNT2 CCNYL1 CCSER2 CCT2 CD274 CD36 CD47 CD58 CD59 CDC25A CDC42 CDC42EP3 CDC42EP4 CDC42SE2 CDC50A CDC73 CDCA7 CDK17 CDKN1A CDKN1B
CDKN2AIP CDV3 CEBPB CELF2 CEP350 CEP57 CERS6 CFL2 CGGBP1 CGN CHAF1A CHCHD7 CHD7 CHD8 CHD9 CHMP3 CHP1 CHRDL1 CHSY1 CIAPIN1 CITED2 CKAP5 CKMT1B CLCN3 CLIC4
CLTA CLTC CMPK2 CMTM4 CNEP1R1 CNIH1 CNOT4 CNOT6 CNOT6L CNST CNTN2 COL8A1 COLGALT1 COX15 COX7B CPD CPNE3 CREB1 CREB5 CREBRF CREBZF CREG1 CRLF3 CSE1L CSF2RB
CSGALNACT2 CSNK1A1 CSNK1G2 CSRNP2 CSRP2 CTDSPL CTDSPL2 CTHRC1 CTNND1 CTTNBP2NL CUX1 CYFIP2 CYP2U1 DAP3 DAZAP2 DCAF16 DCAF7 DCK DCP1A DCP2 DCUN1D2 DCUN1D3 DCUN1D4 DDAH1 DDX17
DDX21 DEGS1 DEK DENND4A DENND5A DENND5B DENND6A DET1 DHCR24 DHX40 DHX9 DICER1 DIP2A DIPK2A DIRAS2 DIS3L DIXDC1 DKK3 DLAT DMTF1 DMXL2 DNAJB1 DNMT1 DOCK1 DPY19L1
DPY19L4 DR1 DSC3 DSG2 DTNA DTX4 DUSP7 DYRK2 DYRK3 E2F2 E2F3 EDC3 EDEM1 EDEM3 EEF2 EGFR EGLN1 EHD1 EHF EID2 EIF4E3 EIF4ENIF1 EIF4H EIF5A2 EIF5B
ELAPOR2 ELF4 ELK3 ELL2 ELMOD1 ELOA ELOC EML1 EMP1 EMP2 EMSY ENAH ENPP4 ENPP5 ENSA ENTPD1 ENTPD4 ENTPD7 EPAS1 EPHA3 EPN1 EPS8 EPSTI1 EQTN ERBB3
ERBIN ERG28 ERGIC1 ERICH3 ERN1 ERRFI1 ESRP1 ESRP2 ETF1 ETFRF1 ETNK1 ETNK2 ETS1 ETV1 ETV3 EXOC5 EXOSC6 EXT1 F3 FAM120A FAM135A FAM151B FAM168A FAM199X FAM216A
FAM234B FAM3C FAM89A FAM8A1 FAM91A1 FANCF FAR1 FBLN1 FBXO11 FBXO21 FBXO22 FBXO30 FBXO33 FBXW7 FCHO2 FCHSD2 FCRLA FEM1B FEM1C FERMT2 FEZ2 FGD4 FGF2 FGL2 FHIP2A
FIGN FILIP1 FLRT2 FMNL2 FNDC3A FNDC3B FOSL2 FOXK1 FOXN2 FOXO3 FRMD6 FRS2 FRYL FUBP1 FXR1 FYRD1 FYTTD1 FZD5 G3BP1 G3BP2 GAB3 GABARAPL1 GABRA1 GALNT10 GALNT7
GALT GANAB GAPVD1 GATA4 GATM GBA2 GCLM GFPT1 GHITM GLCCI1 GLCE GLIPR1 GLUL GMCL1 GMNN GMPS GNA13 GNAS GNL3L GNPNAT1 GOLGA3 GOLM1 GOLM2 GOLPH3L GOLT1B
GON7 GOPC GOT1 GPD1L GPM6A GPR137C GPR27 GPSM2 GRIN3A GRIP1 GRK3 GRPEL1 GSK3B GSPT1 GUCY1B1 GUF1 GXYLT1 GYG1 HACD2 HADHB HBP1 HCFC2 HCN3 HDHD2 HDHD5
HECW2 HERC2 HERC4 HEXA HHIP HIF1A HIPK1 HIVEP2 HK1 HLTF HMGCR HMGCS1 HNRNPA2B1 HNRNPA3 HNRNPH2 HNRNPU HOXA9 HSD17B12 HSDL1 HSPA12A HSPA13 HSPA4L HSPB7 HYCC1 IER2
IER5 IFIT5 IFNAR1 IGF2 IGFBP5 IKBIP IKBKE IL17RD IL1RAP IL6ST INO80D INPP5A INPP5D INPP5F INSIG1 IPO9 IQGAP1 IRF2BP2 IRF8 IRS2 IRS4 IST1 ITGAV JADE1 JADE2
JAK1 JARID2 JCAD JCHAIN KAT2A KAT6A KBTBD2 KCNN3 KCTD3 KCTD9 KDM2A KDM3A KDM4C KDM5A KDM5B KDM7A KHDC4 KHNYN KIF1B KIF20B KIF3A KIFC2 KIN KLF3 KLHL28
KLHL5 KMT2E KPNA1 KPNA5 KRAS KRT222 KRT80 LAMP2 LAMTOR5 LANCL1 LARP4B LAT2 LATS2 LCOR LCORL LDAH LDLRAD4 LDLRAP1 LDOC1 LEMD3 LGALSL LGR4 LGSN LHFPL2 LIFR
LIG4 LIN7C LMO3 LNPK LNX2 LOX LPGAT1 LPL LPP LRCH2 LRIF1 LRP12 LRPAP1 LRRC58 LRRC59 LRRFIP1 LSM11 LUC7L2 LUZP1 LYSMD3 MACC1 MACROH2A1 MAK MAP1B MAP3K10
MAP3K14 MAP3K2 MAP3K20 MAP4K3 MAP4K4 MAP9 MAPK10 MARCHF6 MARK2 MBNL1 MBNL2 MBTD1 MCFD2 MCOLN2 MDM2 MECOM MED1 MED13L MEF2A MEF2C MEGF10 MET METAP2 MEX3A MEX3C
MFHAS1 MFN2 MGA MGAT2 MGAT4A MIA3 MIDEAS MIDN MIER1 MIER3 MIMS2 MMD MMP16 MOB4 MOCS2 MORC3 MORF4L2 MPEG1 MRPL18 MRPS14 MRPS25 MRPS27 MS4A7 MSI2 MSL3
MTFMT MTMR4 MTMR6 MTPN MTREX MTUS1 MTX3 MYB MYBL1 MYCBP MYD88 MYLK MYO10 MYO1B MYO1E MYOF MZT1 NAA16 NAA50 NAB1 NADK2 NAMPT NARS1 NCKAP1 NDFIP1
NDUFC1 NDUFS1 NECAP1 NEMF NEMP1 NF1 NF2 NFAT5 NFATC2IP NFIA NFIB NFIX NFYC NHLRC2 NIPA1 NIPAL3 NIPSNAP3A NKIRAS2 NKTR NOLC1 NOS3 NOVA1 NPLOC4 NPPA NR2C2
NR2C2AP NR2F2 NR3C1 NR3C2 NRCAM NREP NSD3 NT5DC3 NT5E NUDT21 NUFIP2 NUP107 NUP155 NUP210 OAZ2 OGA OGT OSBPL8 OSTM1 OTUD1 OTUD4 OTUD7B OTULINL OXCT1 OXR1
PAFAH1B1 PAICS PAK2 PALM2AKAP2 PALS1 PANK1 PANK3 PAPOLA PAQR3 PARD3B PAWR PCDH1 PCDH20 PCDH7 PCDH9 PCDHA1 PCDHA10 PCDHA11 PCDHA12 PCDHA13 PCDHA2 PCDHA3 PCDHA4 PCDHA5 PCDHA6
PCDHA7 PCDHA8 PCDHA9 PCDHAC1 PCDHAC2 PCGF5 PCMTD1 PCMTD2 PDCD4 PDCD6-AHRR PDE12 PDE3A PDE7A PDE8A PDHA1 PDK1 PDLIM5 PDP1 PDS5A PDZD11 PEA15 PEBP1 PEG10 PEG3 PELI1
PER2 PFKFB3 PGRMC2 PHACTR2 PHACTR4 PHC2 PHC3 PHF14 PHF19 PHF20L1 PHF6 PICALM PIK3CA PIK3R1 PIK3R3 PIP4K2B PIP5K1B PJA2 PKIA PKN2 PLCB1 PLCG1 PLCH1 PLCXD2 PLD6
PLEKHA3 PLEKHB2 PLXNA3 PMP22 PNPT1 PODXL POGLUT3 POLE3 POLH POLR1F POLR2M POU2F1 POU4F1 PPFIA1 PPHLN1 PPID PPM1A PPP1R15B PPP2CB PPP6C PPTC7 PRDM15 PREX2 PRKAA1 PRKAR1A
PRKAR1B PRKCA PRKCB PRKCI PRKD1 PRKDC PRMT2IP PROX1 PRPF39 PRRC1 PRRG1 PRSS12 PRTG PSAT1 PSD3 PSIP1 PSKH1 PSMB4 PSMD7 PSME3 PTAR1 PTDSS1 PTEN PTGIS PTPN11
PTPN12 PTPN22 PTPRJ PTPRK PUS7L QKI QSER1 QTRT2 RAB10 RAB11FIP2 RAB14 RAB34 RAB3B RAB3GAP1 RAB5C RAB6A RAB8B RABGAP1 RAC1 RAD21 RAD23B RAI14 RAP1B RAP2A RAPGEF2
RAPGEF4 RAPGEF5 RAPGEF6 RAPH1 RB1 RBAK RBBP6 RBBP7 RBM33 RBM47 RBMS3 RC3H2 RCHY1 RCN2 RCOR1 RELA RELCH RELL1 RFK RFWD3 RFX7 RGL1 RGP1 RHEB RHOBTB1
RHOQ RHOT1 RIC1 RICTOR RIF1 RIT1 RLIM RMI2 RMP64 RNASET2 RND3 RNF11 RNF146 RNF166 RNF19A RNF213 RNF217 RNF26 RNF38 RNGTT RO60 RORA RP2 RPA2 RPL28
RPS20 RPS6KA3 RPS6KB1 RRAGB RREB1 RRM2B RRP1B RSRC2 RSRP1 RTKN2 RTN3 RUBCN RUFY2 RWDD1 RXRA S1PR1 S1PR3 SACM1L SALL1 SAMHD1 SAP30L SAR1B SARAF SARM1 SASH1
SATB1 SATB2 SC5D SCAF11 SCAMP1 SCRN3 SDCBP SDE2 SEC11A SEC14L5 SEC22C SEC23A SEC31B SECISBP2 SELENOF SELENOI SEMA5A SENP8 SEPHS1 SEPTIN10 SEPTIN11 SERBP1 SERINC1 SERTAD2 SESN1
SESN3 SESTD1 SETD7 SETX SF3B1 SF3B3 SFXN2 SGK1 SGPL1 SGTB SH3BP4 SH3KBP1 SH3PXD2A SHC1 SHTN1 SIAH1 SKAP2 SKIC3 SKIL SLA SLAIN2 SLAMF6 SLC11A2 SLC12A2 SLC12A6
SLC19A2 SLC1A3 SLC25A36 SLC25A37 SLC26A2 SLC30A1 SLC33A1 SLC35D4 SLC35E1 SLC35E2B SLC35F2 SLC35F5 SLC36A1 SLC38A1 SLC38A2 SLC39A10 SLC39A14 SLC39A9 SLC4A7 SLC6A11 SLC6A15 SLC71A2 SLC7A11 SLC7A2 SLC8A1
SLFN11 SLK SMAD1 SMAD2 SMAD5 SMAP1 SMARCAD1 SMARCC1 SMCHD1 SMIM13 SMIM30 SMNDC1 SMOC1 SMUG1 SMURF1 SNAP25 SNRPN SNTB2 SNX1 SNX6 SOCS1 SOCS5 SOCS6 SOD1 SORL1
SORT1 SOX9 SP1 SP3 SPARC SPAST SPATS2 SPIN2A SPIN2B SPIRE1 SPRED1 SPTSSA SRCIN1 SREBF2 SRGAP2 SRPRA SRSF1 SRSF10 SRSF2 SRXN1 SSH2 SSR1 SSR3 SSU72 SSX2IP
ST6GAL1 ST8SIA3 STAG2 STAM STAT1 STC1 STC2 STK17A STK38 STK38L STK39 STPG1 STRN3 STRN4 STX6 STXBP5 STYX SUB1 SUMO3 SYNE2 SYNJ1 SYPL1 SYVN1 TAB2 TADA2B
TAF12 TAGAP TAOK1 TAOK3 TATDN3 TBC1D14 TBC1D15 TBC1D20 TBC1D4 TBC1D9B TBCA TBCB TBK1 TBR1 TCERG1 TCF12 TCF4 TCF7L2 TCP11L2 TEAD1 TENT4A TET1 TEX19 TGFBR1 TGFBR2
TGIF1 TJP1 TLCD5 TLR6 TM7SF3 TM9SF3 TMED2 TMED3 TMED7 TMEM109 TMEM123 TMEM135 TMEM167A TMEM178A TMEM236 TMEM245 TMEM250 TMEM33 TMOD2 TMOD3 TMTC3 TMX3 TNFAIP8 TNFRSF10A TNFRSF10B
TNFRSF11B TNIK TNPO1 TNRC6A TNRC6B TOMM20 TOP2B TP53INP1 TP53INP2 TPD52 TPM1 TRAF3 TRAK1 TRAM1 TRAPPC13 TRIM2 TRIM23 TRIM32 TRIM36 TRIM6 TRIO TRIP13 TRMT1L TRMT6 TRPC4AP
TRPS1 TRUB1 TSHZ3 TSPAN14 TSPAN5 TTF1 TUBA1C TUBGCP3 TULP4 TWF1 TWSG1 TXNDC12 TXNDC9 TXNRD1 UACA UBB UBE2B UBE2D3 UBE2E2 UBE2G1 UBE2I UBE2V2 UBE3A UBL3 UBN2
UBQLN1 UBQLN2 UBR4 UBTD2 UBXN2B UBXN8 UFL1 ULK2 UPF2 UQCR11 UQCRB USF3 USP1 USP22 USP28 USP31 USP37 USP38 USP48 USP7 USP9X VAMP3 VAPA VCPIP1 VEZF1
VGLL3 VMA21 VPS13A VPS35L VPS36 VPS4B VTI1A WBP4 WDFY1 WDFY3 WDR36 WDR37 WDR44 WDR82 WEE1 WIPI2 WNK1 WNT5A WSB1 WTAP XIAP XPNPEP3 XPO4 XPR1 XRN1
YEATS2 YES1 YIPF5 YME1L1 YOD1 YTHDC2 YTHDF3 YWHAE YWHAG YWHAZ ZBTB11 ZBTB18 ZBTB21 ZBTB38 ZBTB39 ZBTB41 ZC3H12C ZC3HAV1 ZDHHC17 ZDHHC2 ZFAND5 ZFAND6 ZFHX4 ZFP36 ZFP36L2
ZFR ZFYVE16 ZIC3 ZKSCAN1 ZKSCAN5 ZKSCAN8 ZMYM2 ZMYND11 ZNF107 ZNF148 ZNF160 ZNF185 ZNF230 ZNF236 ZNF253 ZNF254 ZNF260 ZNF264 ZNF273 ZNF275 ZNF28 ZNF320 ZNF331 ZNF33A ZNF365
ZNF384 ZNF430 ZNF431 ZNF451 ZNF493 ZNF503 ZNF507 ZNF561 ZNF562 ZNF605 ZNF608 ZNF644 ZNF652 ZNF664 ZNF675 ZNF680 ZNF695 ZNF697 ZNF703 ZNF708 ZNF714 ZNF721 ZNF724 ZNF737 ZNF792
ZNF845 ZNF91 ZNF92 ZNRF3 ZSCAN25 ZSCAN31 ZWILCH ZYG11B
